Organism: Homo sapiens
Source: CellMarker 2.0
Tissue: Peripheral blood
Condition: normal

Marker genes (15):
- C-type lectin-like receptor dectin-1: review (PMID 27667014)
- CD14 (CD14 molecule): experiment (PMID 29096690)
- CD163 (CD163 molecule): experiment (PMID 29096690); review (PMID 27667014)
- CD209 (CD209 molecule): review (PMID 27667014)
- CD36 (CD36 molecule (CD36 blood group)): review (PMID 27667014)
- CHI3L1 (chitinase 3 like 1): experiment (PMID 32849510)
- CLACSF13: review (PMID 27667014)
- CLEC4A (C-type lectin domain family 4 member A): reported as DCIR; review (PMID 27667014)
- CXCR4 (C-X-C motif chemokine receptor 4): reported as CD184; review (PMID 27667014)
- FCER2 (Fc epsilon receptor II): reported as CD23; review (PMID 27667014)
- IL1B (interleukin 1 beta): reported as IL-1; review (PMID 27667014)
- M60: review (PMID 27667014)
- MRC1 (mannose receptor C-type 1): reported as CD206; review (PMID 27667014)
- RETNLB (resistin like beta): reported as FIZZ1; review (PMID 27667014)
- TNFSF10 (TNF superfamily member 10): reported as TRAIL; review (PMID 27667014)

Cell type: M2 macrophage, Peripheral blood
Cell Ontology: CL:0000890
Papers: Giant cells around bone biomaterials: Osteoclasts or multi-nucleated giant cells?. Acta biomaterialia 2016 (PMID 27667014) | TLR2 stimulation impairs anti-inflammatory activity of M2-like macrophages, generating a chimeric M1/M2 phenotype. Arthritis research & therapy 2017 (PMID 29096690) | IL-34 Actions on FOXP3 + Tregs and CD14 + Monocytes Control Human Graft Rejection. Frontiers in immunology 2020 (PMID 32849510)
